# KDM3B (lysine demethylase 3B)

Organism: Homo sapiens
Source: TransmiR v3, ChIP-seq

Level 1: binding at a predicted promoter (2):
- hsa-mir-12136
- hsa-mir-4492

Level 2: binding at a promoter supported by high-throughput data (1):
hsa-mir-4485
